Organism: Homo sapiens
Source: Enrichr library ENCODE TF ChIP-seq 2015
Set type: target genes near binding peaks of a transcription factor in ChIP experiments
Resource: http://genome.ucsc.edu/ENCODE/downloads.html

Genes (976):
AARS2, ABCB8, ABCF2, ABCF3, ABCG2, ABHD18, ABT1, ABTB1, ABTB2, ACAD10, ACBD7, ACO1, ADHFE1, ADSL, AHI1, AHI1-DT, AKAP9, AKR1B1, ALG3, AMDHD2, AMIGO2, ANAPC13, ANKFY1, ANKMY1, ANKRA2,
ANKRD12, ANKRD27, ANXA4, AP5Z1, APIP, APTX, AREL1, ARFGAP2, ARHGAP11A, ARK2N, ARL13B, ARL3, ARMC1, ARMC10, ARPC1A, ARRDC3, ASB3, ASPSCR1, ASTE1, ATF6, ATG4A, ATG9A, ATP5F1E, ATP5MK, ATP6V0D1,
ATR, ATRN, AUNIP, AURKA, BAZ2A, BBS1, BBS4, BBS5, BBX, BCL7C, BDNF-AS, BIRC2, BIRC6, BIVM, BLCAP, BMS1P4, BORCS5, BPNT1, BRAP, BRCA1, BRMS1, BTD, BUD31, BYSL, C11ORF48,
C11orf58, C12orf57, C16orf46, C17orf75, C18ORF21, C19orf25, C19orf48P, C1orf159, C6orf120, C6orf52, C9orf78, CABCOCO1, CABIN1, CALCOCO1, CALR, CASC2, CASC3, CAT, CCDC121, CCDC137, CCDC138, CCDC15, CCDC150, CCDC191, CCDC34,
CCDC39, CCDC40, CCDC57, CCNYL1, CCT4, CCT6A, CD2BP2, CD63, CDC42SE1, CDC42SE2, CDC6, CDCA3, CDK10, CDK11A, CDK11B, CDK12, CDK5RAP1, CDK7, CDKL3, CDKN3, CDT1, CEBPG, CENPE, CENPF, CENPH,
CENPK, CENPO, CEP70, CEP83, CEP89, CFAP144, CFAP210, CFAP298, CFAP410, CFAP43, CFAP53, CFAP61, CFAP65, CFAP69, CFL1P1, CHAMP1, CHLSN, CHMP1B, CHTF18, CIAPIN1, CIP2A, CIRSR, CISD1, CIT, CLTC,
CNDP2, CNIH2, CNP, COA4, COA5, COMMD1, COMMD4, COMMD9, COPB1, COPG1, COPS4, COPS7B, COPS9, COQ9, COX10, COX11, COX14, COXFA4, CREBL2, CRKL, CSAD, CSTF1, CTR9, CTSA, CTU2,
CUL3, CWC15, CWF19L2, CXCL1, CYB5D1, CYB5R4, DCAF10, DCDC1, DCPH1, DCTN3, DCTN5, DDX10, DDX12P, DDX21, DDX46, DDX5, DDX50, DDX51, DENR, DEPP1, DFFA, DHDDS, DHX37, DHX38, DISP1,
DNAAF1, DNAAF11, DNAI7, DNAJA3, DNAJC19, DNAJC25, DNAJC25-GNG10, DNASE2, DNTTIP1, DOLPP1, DPAGT1, DPH2, DPY19L4, DRG1, DUS4L, DVL2, DYNC2H1, DYNLRB2, DYRK3, DZANK1, E2F5, EBLN3P, ECHS1, EDC3, EDRF1,
EEF1AKMT2, EFCAB10, EFCAB11, EFCAB7, EIF3I, EIF4A2, EIF4A3, EMC2, EMC3, EMC7, ENDOD1, ENDOV, EOLA1, ERCC5, ERCC6L, ERI2, ERICH6, ERLIN1, ERMARD, ESCO2, ESPL1, ESYT1, ETFRF1, ETNK1, EXO1,
EXO5, EXOC7, FAM114A2, FAM117B, FAM135A, FAM162A, FAM168B, FAM174A, FAM185A, FAM199X, FAM219A, FAM221A, FAM227B, FAM229B, FAM24B, FAM24B-CUZD1, FAM43A, FAM86HP, FANCB, FANCD2, FANCM, FASTKD4, FASTKD5, FBF1, FBXL6,
FBXO30, FBXO32, FBXW8, FCF1, FKBPL, FLAD1, FLJ37035, FOS, FOXJ1, FTL, G6PC3, GALK2, GAS2L3, GATC, GBA1LP, GCC2, GCNT2, GDI2, GEMIN6, GEN1, GFM1, GFM2, GFPT1, GGH, GINS1,
GINS2, GLA, GLB1L, GLCE, GLOD4, GNL3, GNPAT, GNPTG, GOLGA2, GON4L, GON7, GOPC, GPAM, GPATCH2, GPBP1, GPHRB, GPRASP3, GRB2, GSTCD, GTF2F1, GTF2F2, GTF2H1, H2AC15, H2BC13, H2BC21,
H4C3, H4C5, HADHA, HARS1, HARS2, HAUS5, HAUS8, HEATR1, HEATR5B, HELB, HIF1A, HIGD2A, HIGD2B, HMGB1, HNRNPK, HNRNPUL1, HPS6, HSP90AB1, HYCC2, ICAM1, IDE, IDH3B, IFT122, IFT172, IFT38,
IGF2R, IGHMBP2, IK, INO80B, INO80B-WBP1, INTS12, INTS15, INTS4, IQCB1, IQCC, IREB2, ITSN2, JMJD7, JMJD7-PLA2G4B, KATNIP, KBTBD6, KHDC4, KIAA0753, KIF14, KIF18B, KIF24, KIF4A, KLHL4, KPNA2, KRI1,
LAMTOR2, LAP3, LARS1, LAS1L, LCLAT1, LETMD1, LIN7C, LINC01547, LOC100129518, LOC100130987, LOC100134713, LOC100268168, LOC100287765, LOC100288069, LOC100289361, LOC100294362, LOC100499227, LOC100505648, LOC100505687, LOC100505826, LOC100505894, LOC100506233, LOC100506714, LOC100506963, LOC100507246,
LOC100507501, LOC144486, LOC147804, LOC150776, LOC152217, LOC256880, LOC283050, LOC284408, LOC399815, LOC400604, LOC644656, LOC646762, LOC728323, LOC728613, LOC729156, LOC729852, LOH12CR2, LRCH4, LRGUK, LRRC24, LRRC47, LRWD1, LTV1, LYPLA2, LYRM7,
MAD1L1, MAD2L1, MALT1, MAP2K1, MAP3K7, MAPK8IP3, MARF1, MATCAP2, MBNL2, MCCC1, MCCC2, MCEE, MCM10, MCM2, MCM3, MCM5, MCOLN1, MCOLN2, MCTS2, MDH2, MDN1, MED8, MELK, METTL18, METTL2A,
METTL4, MFAP3, MFN1, MICOS10, MICOS10-NBL1, MIMS1, MIR2277, MIR3655, MITD1, MLEC, MLF1, MMAB, MMS19, MMS22L, MMUT, MON2, MORN2, MPHOSPH10, MRE11, MRM2, MRM3, MRNIP, MRPL10, MRPL15, MRPL21,
MRPL30, MRPL32, MRPL33, MRPL36, MRPL44, MRPS16, MRPS21, MRPS24, MRPS26, MRPS27, MRPS35, MTF2, MTFR2, MTHFD1, MTIF2, MTRFR, MVP, MXD1, MYBBP1A, MYG1, MYO6, MYOF, NABP1, NADSYN1, NAMPT,
NAPA, NARS2, NAT10, NAT9, NBAS, NCAPG, NCBP2, NCK1, NCOA3, NCSTN, NDC80, NDRG1, NDUFA1, NDUFA2, NDUFA5, NDUFA7, NDUFAF1, NDUFB3, NDUFB9, NDUFV3, NEK2, NEMP1, NET1, NEU3, NFATC2,
NFKBIB, NGRN, NHLRC2, NKAPD1, NOC3L, NOL6, NOP10, NOP58, NOP9, NOPCHAP1, NPC1, NPC2, NRM, NSDHL, NSL1, NSUN2, NSUN3, NTAN1, NUDT1, NUDT16, NUDT22, NUF2, NUMA1, NUP107, NUP133,
NUP205, NUP50, NUP85, NUP88, NUP93, NUSAP1, NXF1, OGT, OIP5, OIP5-AS1, ORAI3, ORC5, OSCP1, PABIR3, PABPC1, PACRGL, PAFAH2, PALB2, PARK7, PARL, PARN, PASK, PBRM1, PC, PCLAF,
PCNP, PCYT1A, PDE4DIP, PDK1, PDSS1, PEMT, PEX11A, PEX14, PEX19, PEX3, PEX39, PGD, PHIP, PHLDA2, PHOSPHO2, PHOSPHO2-KLHL23, PIGA, PIGL, PITHD1, PKIG, PLA2G15, PLCE1, PMAIP1, PMM2, PMS2,
POFUT1, POFUT2, POGLUT2, POLA2, POLL, POLR1C, POLR1F, POLR1H, POLR2K, POLR3A, POLR3C, POLR3K, POP5, PPCDC, PPID, PPIL4, PPOX, PPP1R42, PPP4R3B, PRC1, PRECSIT, PRIM1, PRMT5, PRMT7, PROSER1,
PRPF19, PRPF6, PSMA2, PSMD10, PSMD2, PSMD9, PTCD2, PTRH2, PUS1, PXMP2, QRICH1, QTGAL, QTRT1, RABL2A, RABL2B, RAD18, RAD51, RAD51AP1, RAD51B, RAPGEF6, RARS2, RBBP5, RBKS, RBM25, RBM27,
RBM34, RBM4, RBSN, RCC2, RCE1, RECQL, RETREG2, REV3L, RFC5, RIGI, RMC1, RMI1, RNF113A, RNF121, RNF139, RNF166, RNF167, RNF181, RNF207, RNF25, RNPC3, ROMO1, RPL10, RPL11, RPL23AP7,
RPL26L1, RPL35A, RPL37, RPP25L, RPP38-DT, RPPH1, RPS11, RPS12, RPS20, RPS7, RPS8, RPS9, RPSA2, RPUSD2, RPUSD4, RRN3, RRP15, RSRC2, RTF1, RTL8C, RUVBL1, RWDD1, SAAL1, SAFB2, SAP18,
SAP30BP, SAP30L, SAR1A, SART1, SASS6, SAT1, SCAMP3, SCAMP5, SCARNA2, SCNM1, SCRN3, SDAD1, SDCBP, SEC22B, SEC24A, SEC24C, SECISBP2, SENP2, SEPSECS, SERPINE1, SERTAD2, SESN3, SF3A1, SF3B1, SGO1,
SGO2, SHQ1, SIK2, SIRT6, SKA1, SKA2, SKIC8, SLC25A36, SLC25A40, SLC25A46, SLC30A6, SLC30A7, SLC35E1, SLC35G1, SLC36A1, SLC38A10, SLC38A6, SLC38A9, SLC39A11, SLC39A3, SLC7A6OS, SLF1, SLFN5, SLU7, SMC2,
SMG5, SMPD1, SNAPC5, SNF8, SNHG1, SNHG11, SNHG15, SNHG29, SNHG32, SNIP1, SNRNP200, SNRNP40, SNRPE, SNRPF, SNX14, SNX4, SNX5, SOAT1, SOCS1, SPAG16, SPAG5-AS1, SPATA33, SPC25, SPEF1, SPNS1,
SPRY4, SPRYD7, SPTY2D1, SQLE, SRD5A1, SRRM1, SRRM3, SSBP1, SSBP2, SSH2, ST3GAL1, STARD3NL, STAT1, STEEP1, STK16, STK36, STK4, STMP1, STOML1, STOML2, STT3A, STX10, STXBP4, SUMF2, SUV39H2,
SYDE2, SYNJ1, SZT2, TAF11, TAF13, TAOK2, TATDN1, TATDN3, TBCCD1, TBX2, TCEA1, TCTN2, TDP2, TEFM, TEN1, TEN1-CDK3, TERF1, TERT, TFAM, THAP10, THAP8, THOC1, THOP1, THRAP3, TIAL1,
TICRR, TIMM10, TIMM9, TK1, TM9SF2, TMCO1, TMED3, TMEM106B, TMEM120B, TMEM126A, TMEM126B, TMEM14B, TMEM150A, TMEM161B, TMEM177, TMEM18, TMEM209, TMEM222, TMEM234, TMEM39A, TMEM39B, TMEM87A, TMEM9B, TMSB10, TOMM6,
TONSL, TOR1A, TRAPPC4, TRIAP1, TRIM23, TRMT1, TRMT10C, TRMT5, TRMT6, TRMT61A, TRMT61B, TROAP, TRPT1, TSC2, TSHZ1, TSLIG3C, TSR3, TTC13, TTC23L, TTF2, TTLL1, TUBA1C, TUFT1, TXNDC17, TXNDC9,
TXNL4A, UBA6, UBALD1, UBAP1, UBE2F, UBE2F-SCLY, UBE2T, UBE4A, UBL5, UBR4, UBR7, UEVLD, UFD1, UFL1, UGGT1, ULK4, UNC45A, UNC50, URB1, UROD, USP2, USP20, USP45, USP8, UTP20,
UTP25, VAMP1, VAMP3, VGF, VMP1, VPS26A, VPS33B, VPS53, VSIG10, VTA1, VTI1A, VTRNA1-2, WASHC2A, WASHC2C, WASHC2EP, WDR19, WDR5B, WDR70, WDTC1, WFDC3, WHRN, WTIP, XPO5, XRCC2, XRRA1,
YIPF3, YWHAE, ZBED5, ZC2HC1A, ZC3H10, ZCCHC3, ZCCHC7, ZDHHC16, ZDHHC4, ZFYVE26, ZFYVE28, ZHX1-C8orf76, ZMPSTE24, ZMYM1, ZNF136, ZNF142, ZNF184, ZNF324, ZNF346, ZNF408, ZNF425, ZNF431, ZNF436-AS1, ZNF451, ZNF460,
ZNF461, ZNF491, ZNF517, ZNF527, ZNF546, ZNF568, ZNF585B, ZNF595, ZNF605, ZNF675, ZNF701, ZNF718, ZNF74, ZNF761, ZNF771, ZNF778, ZNF829, ZNF837, ZNF843, ZNF90, ZNHIT3, ZPR1, ZSCAN16, ZWILCH, ZWINT,
ZZEF1

Gene set: SIN3A Panc1 hg19
